Organism: Homo sapiens
Source: GTRD 20.06 (part 5 of 6)
Method: at least one ChIP-seq meta-cluster of the factor in the promoter, -1000 to +100 bp from the transcription start site

Bound genes, continued:
CHPF2, MATCAP2, LINC01359, ADORA2A, CCDC83, MMP15, PIGX, SCNN1D, CAMK1G, LPAR6, ADRA1D, LOX, ZNF271P, ZNF518A, MSH6, ENSG00000181741, FYTTD1, ENSG00000226074, TEDC2, RCAN2, EI24, ARPC1A, EMILIN1, ZNF367, CD109-AS1,
TCF4, C8orf76, IRF5, CXCL12, NTRK1, STX10, RPIA, EGFLAM-AS2, SMIM14, TRIP4, ALS2, CHMP5, BTF3, TAX1BP1, PSMG3, VAMP1, GNAL, RAP1B, TTYH1, SPIRE1, MERTK, F7, AP005131.3, WASHC2C, STARD6,
MAP1LC3B, HRC, ENSG00000220412, AC124067.4, TTC16, CROCCP2, COPZ2, PARG, WDR33, ACTA2, STAG1, MT-ATP8, ZNF335, MIR210HG, IZUMO2, ZFP36L2, SYNJ2BP, RAB7B, ZBTB38, AL162274.1, ETV3, STARD3, GLIPR1L2, SEC22B, ENSG00000237298,
DDAH1, LOC124903398, ZMAT3, CHCHD1, AC138466.1, AACS, EFHB, GUK1, TMOD2, NAA38, HMMR, ENSG00000223635, MPHOSPH8, IFRD1, LOC100506235, CDC42EP3, SPATA17, SNRPE, TDRD10, AGO1, TSHR, PTDSS2, AL139099.1, INTS4, MUS81,
PYROXD1, CNTROB, ENSG00000262879, MAN2C1, TMEM230, MOB3A, DPM3, KDM5A, NUP107, FXYD5, RALGAPA1, KDSR-DT, ATP6V1B2, ARMH4, AC007250.1, ALDH6A1, TCP11L2, MYD88, AC051619.8, HCG9, ANKRD50, RNU6-293P, C6orf47, MSL3, AC069148.1,
CDKN3, AP4B1, TADA3, RCC2, UBXN11, ECT2L, WIPF2, PPCS, ENSG00000241690, BDNF, OGFR-AS1, CACNB3, ENSG00000120341, POLR2D, ENSG00000251467, TNRC6B, RABGAP1L, ADAT3, VWDE, KCNIP2-AS1, GTF3C1, TGFA, TRAPPC6A, RAB7A, TFAP2A,
NACA, PIP4P1, PLXNB1, DNAAF11, ENSG00000267676, UGGT2, KBTBD3, LINC02179, SPEF2, ZNF689, RNF144B, ALOX12B, LINC01124, NRG4, AGAP1, USE1, MCM10, ENSG00000261717, ZNF211, AC069209.1, ENSG00000261886, FMR1-AS1, TRIM69, AP2A1, COL4A2,
MSH2, SMARCD1, BNIP3, SYT14, SMCR8, FAM162A, CHMP1B, ZNF321P, AC137834.2, RTN2, COLCA1, AC074286.1, CCDC88B, ENSG00000273189, AC128687.2, NFATC2IP, MAP1B, FBXO43, FRMD3, TMEM161B-DT, PCBD1, ENSG00000237352, ZNF391, PIK3C2A, CDC42BPA,
AC010327.5, TRIM32, ENSG00000259316, ZBTB6, CAVIN3, ANKRD42, LOC101927708, NIFK, FERMT3, EXOC6, MCHR1, MSL2, VPS37B, SCRT1, AR, CCL20, FDPSP9, MCAT, STC2, NELL2, ENSG00000248444, SNORA13, ENSG00000251445, GSTM4, CAPRIN2,
ENSG00000225978, LFNG, HINT2, ANKRD26, ENSG00000259867, VDR, OSBPL9, LINC00261, E2F7, RER1, ENSG00000259347, FRG1, ENSG00000111671, AC005786.2, DENND4B, STOML2, BUD23, LYSMD2, C1orf35, DIS3L2, SLC38A2-AS1, CCDC92B, ENSG00000176222, XRRA1, PDIA5,
CDC42SE2, ITIH3, TMEM25, ID2, ENSG00000244153, LINC01465, MVB12B, PIGT, ZDHHC13, RAET1K, EPC1-AS1, MYO18B, ATP11A, NFKB2, DCDC2, ALG13, KCTD21-AS1, EPRS1, NECAP1, BCAN-AS2, CDC20, MKNK1, ZNF860, LYPD6, ZNF572,
DPY19L2P1, ENSG00000261485, UBL3, PIK3CB, PDGFRA, FST, ERLEC1, ABCA17P, REV3L, ANGPTL6, EIF2D, ENSG00000238164, ENSG00000254762, CLEC16A, MDN1, LOC124905134, ENSG00000273734, AL022313.2, ENSA, EML2, ZFP2, SLC9A8, PTGR2, ENSG00000263873, ZNF764,
LCNL1, ENSG00000167774, PRKCZ, MTF1, MTG2, NEK4, NXPE3, CCDC97, C10orf88, SPCS3, NSMCE4A, PGM5P2, NOL9, SLC41A3-AS1, TRAK1, HPS4, FBXO30, LINC01126, CBX3, AL136982.7, ATP5MF, MAP2, ACSL6, GPRC5C, ALKBH6,
ENSG00000277460, TOGARAM2, PLSCR1, RSF1, LINC01767, LINC01671, ENSG00000259577, WWOX, ENSG00000229473, LINC03011, FGF7, NR2F2, ENSG00000224555, AC011455.1, ENSG00000280277, ZNF26, RHOB, GTF3A, RPUSD3, HAGLR, CYBA, TESC, AP001496.2, OXA1L-DT, PLEKHA3,
NT5DC1, KIZ, SMURF1, PIK3C2B, BMP6, CUEDC1, GTF2A1, SNX29, PTPN23, NTAN1, RAB37, RNU1-103P, COMMD1, ZNF470, RNU11, ABCD3, MIR4716, AMN1, LRRC78P, B4GALT5, GJC2, PLCE1, SYPL2, MED17, INO80B,
GNG5, ATP7B, UBE3B, NATD1, DDA1, RNU4ATAC, ENSG00000004866, RNVU1-6, GIPC1, GMDS, SKIL, ENSG00000231802, AC034102.3, MED1, LOC105377329, AC139149.1, GADL1, PIBF1, ENSG00000267110, MCPH1-DT, AGPAT5, CISD3, MPC2, MINDY3, MIR4799,
MTR, SLC39A10, ENSG00000280734, AC096736.1, HGD, TACO1, VPS37C, RABGGTB, PRR4, BAX, PPCDC, CSMD2, SELENOS, RNF212B, WASHC4, BCL2L12, MAEA, RAB30, WNK1, ABCF2, EPAS1, MAFB, ZMYND8, RAVER1, RBM26,
LASP1, LINC00941, OTUD3, ENSG00000267325, LIG4, GCATP1, TRIM44, PEDS1-UBE2V1, H2AZ2, PCDHGB2, GAPVD1, TMEM231, NEPRO-AS1, ENSG00000268790, TLCD4, ENSG00000273674, PIDD1, SLC16A2, MIR4672, CNOT4, MLLT3, KDSR, SCG2, MIR5093, VPS4A,
N4BP2L2, SLC12A9, CENPL, ZNF805, RBX1, PREPL, MRPL20-AS1, CHRNB4, PPP2R5B, IMPACT, SMIM14-DT, APEX1, CDC42EP4, MIR212, PHF7, CMPK2, SNHG17, BTG1, N4BP1, CHST10, PRKAR1A, VPS16, COP1, RNVU1-2A, KIRREL3-AS3,
ENSG00000214900, SNHG18, PSME3IP1, CLUHP3, NUDT16, XPO7, YTHDF3, PIN1-DT, ENSG00000272057, VMA12, ENSG00000259251, ENSG00000258653, LRRC47, AC004803.1, IRAK1, PRR14, ANKFY1, PRLR, TIPARP, PBK, GEMIN8, ENSG00000273341, FAM86B2-DT, DTWD2, SLC26A6,
MCFD2, NRAS, TPMT, CBX6, RPL3L, DNMBP, DUSP14, MTOR, PHLDB3, STAM2, CEP57L1, RPS17P6, AC009061.1, SCRIB, AC022916.1, FLJ38576, MIMS2, MEX3C, AGBL3, LOC105372430, GET4, AC116021.1, C19orf47, NOS1AP, CHKB-DT,
RUVBL2, CRPPA-AS1, ALG10B, ENSG00000224208, MSH5-SAPCD1, RDH10-AS1, CAPN1-AS1, AIMP1, ENSG00000268230, RPS29, TUBA1B, NAGA, ENSG00000276771, OTUD6B, AC019193.2, NINJ1, DNAJB3, ENSG00000228350, HMX3, GNG12-AS1, ADGRL1, SBDS, ENSG00000166848, AC008805.2, SURF1,
ABITRAM, MSLN, SERTAD2, ZNF219, SRD5A3, ARL10, PNPLA8, SLC8B1, KIF14, FBF1, ENSG00000272524, FGL1, GRSF1, ZMIZ1, HINFP, GPR35, MRPL10, PPP4R1, ZNF562, GGNBP2, TEX264, CERT1, EIF2B2, DCP2, RCHY1,
AC134349.1, PNCK, AC022007.1, NMNAT1, PXK, DNAJC1, PIK3C3, PPT2-EGFL8, LINC01285, SMC1A, FANCB, ENSG00000227141, CCDC71L, SIRT6, PPAN-P2RY11, SPATA7, EID3, KMT2C, CASP3, ZBED4, ENSG00000225138, HOXC-AS2, OTULIN-DT, DENND2A, TBC1D9,
ENSG00000236751, ENSG00000261439, MED9, P2RY6, SEC24A, FAM3D, ENSG00000226976, SHCBP1L, BRAF, CENPX, LOC389602, STAM, MYO7B, ENSG00000254842, H2BC21, LRP1-AS, MORN4, SP7, CST3, SNORD59A, MIR3178, ARHGAP24, PLXNA2, KICS2, CASTOR3P,
FN3KRP, PTPN11, MIR574, LOC122526780, FBXO44, DCTN1, SDE2, AC120024.1, ZIK1, SNX31, SLC13A3, TMEM198, VWA8, GDA, FXN, AL807752.2, CNKSR3, NDUFC2-KCTD14, INSR, MCOLN1, CCZ1, SLC25A47, ENSG00000259300, ZNF230, LOC100507053,
METTL9, NIPBL, AC093843.1, DOCK8, SEMA6D, TMEM50A, C2CD2, HSPA1L, SS18, ARHGEF17-AS1, AC243547.2, ZDHHC4, RNA5SP528, ZNF385D, COPS7B, CEP41, ACVR1, C10orf88B, ENSG00000268186, AL121890.5, ACBD4, TWF2-DT, ENSG00000224086, POLH, MAFA,
RAD51D, NDUFB10, PGP, LRATD2, AJ003147.1, RPRML, UBE2R2-AS1, AC011595.2, TFR2, AC135178.4, DGAT1, ENSG00000269107, PIH1D2, IPMK, GALNT17, PDZD11, LOC105372705, KDM6A, ODC1, KIF20B, BDKRB2, ADAMTSL4, ENSG00000272086, VLDLR-AS1, MIR210,
LRRC2, DARS1, SNX11, PSTPIP1, JPH1, RBFA, PTPRM, TGFBI, RPS19, HEY2-AS1, AC068790.6, AL390294.1, RMC1, ENSG00000268889, ENSG00000260608, AL807752.3, SLC2A1, CEBPB-AS1, UBE2Q2P7, RPL28, MIS18BP1, CHLSN, VPS26B, BCCIP, MOCOS,
SLC35F2, PDSS1, BBLN, KTN1, TRIOBP, SAMD4B, ACSL4, ENSG00000248925, CCND3, PSMD11, ENSG00000238279, SP3, ASB8, KCTD1, MATCAP1, NID2, C5, PSMB1, MYO9A, PCTP, KRABD3, ADGRL2, TLE4, PI4KA, TGIF2-RAB5IF,
GFPT2, PRTFDC1, AL137060.3, SLC16A9, MKNK2, GTF2IRD1P1, SEPTIN8, ENSG00000279771, XKR9, RBM28, DELE1, TRAP1, BORA, LINC02739, ARHGAP27, SACM1L, MSTO1, PDCD5, SUGT1P1, ALKBH7, IPO7, PRDM8, ZDHHC12, CLCC1, OXCT1,
OTUD5, SEC1P, C4orf46, CFAP46, HIF1AN, AP3M2, PPOX, MRPS2, CYP17A1-AS1, ENSG00000262445, LRRC57, TBC1D9-AS1, RBPMS-AS1, DONSON, LINC01101, OSCAR, STK4-DT, AC098850.2, FAAP24, SMAD3-AS1, IFT22, DCAF7, MPZL3, ENSG00000264057, TMCC1-DT,
USP49, LPGAT1, MEF2A, KAZALD1, DSP-AS1, PWWP2B, ZBTB40, HSPH1, SERAC1, PCDH18, MYO1E, ZNF542P, EIF4A2, PIGQ, PPIA, RN7SL2, GUF1, HCAR1, RHOF, C8A, ENSG00000246596, BCO2, AC078777.1, TACC1, MCMBP,
MNT, CUTC, MYBPC1, EVX1, ABCA7, MIA2-AS1, SWI5, VPS28, TUT4, ENSG00000258773, ADGRV1, NOP16, CBLN3, IGF2BP1, AC000403.1, WASL-DT, CPD, USP40, SUDS3, AC007950.2, CACFD1, CNOT7, ENSG00000260742, HOXD1, HELLS,
MGLL, ENSG00000230084, ENSG00000260493, LENG8, ENSG00000267228, C5orf15, CYBC1, RASGEF1B, PEX3, ARHGEF16, ETS2, LOC101928708, AFDN, TESK1, ITGA6, AGTPBP1, SMIM20, DDX51, GNB1L, RPL23AP36, KAT6A, SUMO1, ENSG00000277465, KCNJ11, ENSG00000255104,
FRG1-DT, PCBP2, GOLGA4-AS1, ENSG00000273571, HEBP2, ZMIZ2, MIR3188, LINC00467, CACNA2D4, MRPL37, TSPAN9, XRCC3, KIAA1191P2, SELENBP1, MSI1, RNF170, UQCC5, GCN1, ZBTB7A, BEND6, MOB4, RNF145, DENND4A, RBM48, CCDC127,
NGDN, TMEM160, SLC25A11, VAC14, LAMTOR1, PCGF3-AS1, SPOUT1, ENSG00000203441, FAM86B1, GPSM2, ALDH18A1, H1-0, HSPBP1, KIF27, ENSG00000231840, PRKAR2A, EPHB4, LOC100129434, GLT8D1, ATP6V0B, SNORD118, PFDN5, TRMT11, ZNF274, UQCRFS1-DT,
KBTBD6, KMT2E, DOLK, VPS45, STK11IP, PREX1, RAPGEF6, ACAT2, MAGI3, APOE, CCT4, ABCB10, THPO, RNF6, C19orf53, ZNF442, AP1B1, FLNA, NINJ2, ABHD2, MPP1, MIR5087, WDR5, ENTPD8, DDX11L10,
BDP1, TOP1MT, ZNF25, ENSG00000279212, DMTF1, CORO2B, DNAJC5, MEN1, ENSG00000267191, CDH11, RCN2, THOC3, SNORA80D, C21orf91, ENSG00000236278, SMARCC1, ENSG00000206549, STOML1, CDC37L1, MIR6508, AC020765.2, TMEM8B, ALKBH5, ENSG00000187534, PIGB,
NFIL3, NAGPA, KCNH6, ICAM4-AS1, JUNB, SDSL, TLN1, INSYN2A, SGK1, GNA12, METRNL, ARSI, FCGRT, RPL7A, AC010997.3, LINC01563, ENSG00000278986, NAGPA-AS1, NIF3L1, GPRC5D-AS1, MRPS23, ALKBH4, RANBP3-DT, MIRLET7IHG, ENSG00000267299,
STC1, SLC2A14, EPHB3, CNN3, HDHD3, TPTE2-AS1, ENSG00000275161, ENSG00000203761, ACSL6-AS1, CIDEC, DIAPH1-AS1, OXSM, MBD4, DESI1, MIR3180-4, BECN1, PTPN1, BLOC1S5-TXNDC5, ENSG00000181222, CARD8, EEF2, FNDC3A, PLEKHH2, AFTPH, ZFP62,
AL592146.1, GGA1, SNORD58A, SPC24, KIF1B, GPHN, PIEZO1, WNT1, MIR3153, ANAPC2, ENSG00000226330, ENSG00000258285, ENSG00000273272, PRSS36, UBAC2, CNPY4, MYL5, LRPPRC, CASP6, LRP12, AL591845.1, HNMT, ENSG00000259059, PCBP4, FGF14-IT1,
ENSG00000283549, KIF1C, CHORDC1, SLC40A1, COSMOC, CDCA4, MCM8-AS1, FAM131C, LHX2, ABHD14A, ZNF135, RIPOR1, FAM217B, FAM78A, C17orf107, PSMD5, ENSG00000269476, FHL1P1, CNOT6, DDX47, VCP, PDP2, ZNF85, MAP4K3, PCGF1,
VAMP4, CHEK1, SYNJ1, AL049780.2, ENSG00000214815, NCAPH2, RGS9BP, EXOC4, MPLKIP, NR0B2, TRAK2, RNF20, APOL1, ACACB, ENSG00000277524, LOC105369885, ENSG00000260735, THAP4, AC025465.1, ENOPH1, SHOX2, LINC03064, ACSF2, ZFAT, PIGW,
CHID1, SARNP, TTPAL, NEXN, DEK, NPAT, PLAT, MAP7, BZW1-AS1, CFAP263, ZNF433, C11orf91, ENSG00000200895, SP6, AFG2A, ENSG00000213888, MAIP1, SNX29P2, SEMA3C, ISG20L2, ZNF426-DT, MIR193A, ENSG00000259699, IGDCC3, AKAP11,
SPINT1-AS1, CBL, BBS1, CREB3L2, NKIRAS2, SFT2D2, SIN3A, NPHP3, ENSG00000182057, TTC9C, SUPT4H1, CHSY1, SPATA32, IRF6, AC132872.1, KATNBL1, SNX9, MXD1, ENSG00000257345, LARS2, GPX2, SMAD3, LGR4, CCM2, SCAF1,
AL645608.7, CROT, GRIK1-AS3, DR1, LY6K, YAE1-DT, BBS7-DT, UBE2H, RARG, TSR2, TOM1L1, PAAF1, ATP6V0C, PPP5C, ATP8B1, CHCHD3, METTL2B, UBE2J2, PHB1, MED11, SERPINA6, PIGH, PPP1R13L, PAFAH2, E2F6,
CORO2A, SULT6B1, LINC00620, TVP23B, ZNF43, AC025165.4, DLGAP4, EXD3, PLD6, GPR37L1, UNKL, LOC100422399, QRSL1, ARL6IP5, SEC11A, GIGYF2, RPS6KC1, ENSG00000255432, LINC01275, CISTR, AC004908.2, NXPH4, ARIH2, GPR75-ASB3, LINC02458,
KANSL3, SOCS5, YY1AP1, DLGAP1-AS5, GAS2L3, RPL5P24, PLEC, SRRM5, BUD13, H3C9P, SCAF8, ENSG00000260430, SNX30-DT, CCDC68, RPL17-C18orf32, SFPQ, ENSG00000275944, CYP8B1, ACAD11, PRDM5, SMIM15, SNAPC5, NUCLEOLIN, TPRG1L, IL17RD,
CRYM, SH3PXD2B, ENSG00000272663, SPAG4, ARMCX4, MSMP, RPL6, ROBO2, GRAMD4, LINC00654, SULT1A1, CIPC, SPAST, ENSG00000270405, SPAG5, SREK1IP1, LSM2, NTN4, SPOCK1, ARL8B, CALB1, SEPTIN5, GAR1, ZNF3, ZNF891,
ENSG00000255513, ENSG00000262294, TIMM21, EML5, SEMA3B, AC003986.2, AC016405.2, RSAD1, ENSG00000225506, MROH1, QTGAL, GNL3, THUMPD3, NUBPL, ENSG00000245768, RN7SKP11, P4HB, ADRA1B, EVI2A, BLTP3B, BLZF1, AC133552.5, TPCN1, DNAJC3, CTDSP1,
PDRG1, R3HDM2-DT, DNAJC24, PPP1R16A, OXR1, ATG16L2, TAMM41, STEEP1, LINC00112, SESN3, POLR3K, ENSG00000270269, SUZ12, TBC1D19, MYO15B, ATP2A2, CCDC146, BCORL1, GOLGA7B-DT, ENSG00000231747, GNAI3, ACOX1, ENSG00000268729, ENSG00000278952, CBY1,
CTIF, TMEM147, MCF2L2, WASHC2A, RHOBTB3, SLC44A3, IGFBP3, NCR3LG1, CES2, C11orf96, TPI1P2, FAM168B, PRR5-ARHGAP8, YTHDC1, IQCH, DYM, LBR, KATNBL1P5, ENSG00000263620, PPT2, LGALS8, GFI1, SMIM2-AS1, ENSG00000278966, TBC1D10B,
PKN2, AP1G1, BRD1, ENSG00000257327, CCDC28A, AC012065.1, LINC00472, PLXNA4, GABPA, ZNF627, DNAH10, MDK, ZNF800, GOLGA4, PLPP6, ATP23, SH3BP5L, SLC66A1, CDH26, ENSG00000244513, DCPH1, MARCHF4, H4C11, MAN1B1, TIGD4,
TSLIG3C, ZNF616, INSL3, B3GALT6, HORMAD2, GLUD1P2, AC092117.1, RHOQ, LOC124902280, BPHL, AC114401.1, HNF1A-AS1, ATAT1, RMP64, TAF10, SGSM1, TMEM222, TIRAP, TPT1, OSCP1, ATXN3, CIMIP5, MAPK4, HNRNPA1, PDHB,
ARID4A, SLC35E2B, ENSG00000266473, MAF1, RSPH3, NHERF1, RXFP1, ANAPC5, ENSG00000228801, MIR6782, LOC101927661, APBB3, ZNF326, RHEB, SLC35B3, ENSG00000257818, MIR101-2, ENSG00000267519, RPL24, SLF2, MACC1, TAOK3, DPH6-DT, SETD1A, RAP1A,
AL138885.2, SOAT1, SLC9A3-OT1, AL390243.1, EPHA5, PRDX6, CNIH3, SLC33A2, CETN2, ENSG00000259275, SPSB3, FARP1, H3-3A, ATF1, POLR2J, TMEM107, ENSG00000268614, CLTB, SYN2, AC020910.5, AP001160.2, TMSB10, CPNE8, COX4I1, MIR1289-1,
TMEM39B, LINC02880, ZC3H11A, IPO8, ENSG00000228782, ENSG00000236567, GPR176-DT, UBXN4, EYA3, ENSG00000230185, ATP5PD, KLHL28, TRIP12, STRIP2, ORMDL2, ENSG00000250330, RHCE, BRPF1, F12, SF3A3, VPS35L, CCDC77, ATP5F1A, PTTG1IP, RITA1,
OIP5-AS1, ADAMTS13, DRC10, PDE3B, AL359636.1, TRMU, CPS1, PPP3CA-DT, SLC4A10, CNOT1, GATC, GINS1, MYOM3, MYORG, DNAJA3, WLS, PPHLN1, DAZAP1, PCDHB13, DNAJC9-AS1, SAMD15, QRICH2, THAP7, PLK4, COX7A2,
ARHGEF38, PPM1H, ID1, TTLL3, PDCD1LG2, CCT6A, BTAF1, KLF6, WFDC3, SEC14L5, XPOT, ACTMAP, ENSG00000197182, ARPC4-TTLL3, MYDGF, ARHGEF1, ENSG00000256566, AC087190.2, ENSG00000144455, FAM222B, ODAD4, NDUFAF4, ENSG00000233225, SEMA6C, ATAD3C,
UBE2G2, CRYZ, KRT23, GAN, CACNA1C-IT2, ENSG00000255921, PGAP4, APC2, LRP4-AS1, LIMK2, ASPHD2, PLCH1, ENSG00000249312, KLF3, RPL19, ENSG00000269533, SDC1, HINT3, CDC37L1-DT, MIR132, AC124861.1, CALCOCO1, ENSG00000228236, PLXDC1, FRA10AC1,
BIRC7, PROZ, WSB1, CPSF4L, MTMR10, CFAP61, SSR3, ZNF436-AS1, ADGRE5, MME, GPRC5B, RAB3IL1, SDHAP1, GNL3L, ZW10, ENSG00000245910, RPL26, DARS1-AS1, DNAJC17, CNPY2, GUSBP5, RASD1, PIGC, TBXA2R, TLNRD1,
SACK1G, ERLIN2, MAP4K5, DNAJA2-DT, UBXN7, POGZ, ARSA, MEGF9, LNCATV, MRPL20, SHROOM3, ENSG00000262633, TRAFD1, ENSG00000263627, AKAP12, GUCA2A, TGFBR3, PGM5, ETHE1, FAM234B, PAPSS1, HIP1, TNPO2, SRGAP1, AC104532.2,
UBE2V1, SORD2P, BLOC1S1, DEAF1, AQP7, RPP30, PMPCB, CHD7, BTG3, AC138207.4, ZFP90, SNORA9, COG6, C7orf25, ARPC5, LIG3, RPS3, SLC5A6, CCDC28B, VDAC2, DPCD, FBXO38, AL592166.1, ZNF583, EIF2AK3-DT,
OGG1, INTS1, JSRP1, PCED1A, EDEM1, SAT1-DT, AUTS2, TREX1, AL161669.1, STK3, ENSG00000244573, TRIM7, MIR5680, DUSP16, TRABD2B, NUDT1, ZNF165, SHQ1, ENSG00000256969, GRINA, ENSG00000274647, HAAO, AC116351.2, TSPAN3, ELOF1,
TMEM191B, FAM117B, PCDH10-DT, PCGF5, NT5DC2, STK36, BMF, ENSG00000188002, CALCRL, ENSG00000268750, MIR3181, MCL1, PDE4DIP, PTPRA, AC010542.5, NRAD1, TINF2, LOC124900339, MYH10, CNIH1, CDR2-DT, ENSG00000272994, AC027601.3, NR2C2, NXN,
HSD17B2, MOAP1, MACIR, DNAAF1, DDX42, USP12, ASAP1, MANBA, HDGF, ENSG00000223734, NEK6, DENND6A, AC016773.1, CKLF-CMTM1, DNAI7, LMBRD2, LNPK, HEXIM1, TNS4, AC009570.1, AL139288.1, AC084125.1, NUDT6, SDC2, GNPAT,
POMGNT1, FCF1, AC012485.1, LIM2, LINC00886, CPEB4, MMP2, CXCL1, TK2, TMEM41B, METTL25B, ENSG00000205534, ENSG00000281348, MMP14, NEXN-AS1, RGMA, SIL1, BDKRB1, TIGD5, HIST2H2AA3, HMGCR, GPA33, UNG, TBCC, LINC01844,
KCNC4, MORC2, TCTA, TMEM62, GSEC, LINC01779, ENSG00000259687, MIR3936HG, STAG3L4, NUDT7, ZNF304, ENSG00000228426, RBM17, AL445645.1, ZBTB47, CEP19, RNA5SP21, TSTD3, COCH, LOC105376944, ENSG00000226864, USP6NL, PDZD7, ENSG00000283619, AC092422.1,
TNS2-AS1, SIM1, ZBTB7C, ENSG00000220347, ZMYND12, ENSG00000279029, TMEM38A, LOC105370047, RELL1, UHMK1, AC015912.3, METAP1D, ENSG00000258082, TMEM38B, GATD1-DT, LINC01392, TRAM2-AS1, FTL, PCGF2, AC245014.1, AP001172.2, NAB2, STAT5B, ABLIM2, SCN5A,
DYNLL2-DT, MIR3663, WDSUB1, MAPK7, STPG1, C22orf23, AGPS-DT, SRD5A1, AL356859.1, ENSG00000251108, ENSG00000228956, ZNF644, EOLA1-DT, LOC124903667, RN7SL3, UFM1, VEZT, KRT18P55, HM13, ENSG00000282836, GTF3C6, TNFRSF18, ANKRD10, ANKRD63, RNVU1-4,
AC008686.1, GNPDA2, PDHX, LINC01134, MSH3, TRIM39, FAM234A, SPTBN1, FAM120AOS, AC068987.2, PAXBP1, P2RX5-TAX1BP3, FZD5, CEP68, RILPL1, ZNF767P, SIKE1, RNF216, ZNF784, KHDRBS2, RCE1, PNPLA7, PIR, RPAP3, CA5A,
TOR1AIP1, SARS1, TUBA3FP, PDE7B-AS1, KNTC1, ARID4B, ZFP28, PROX1-AS1, HDAC2, PLIN2, SETD5, PRKD1, DDX5, CYTH4, TAFA2, FBRSL1, CROCC, HEPHL1, ENSG00000277502, ENSG00000229582, DERL3, NEK7, XPO1, SEMA6A, SETX,
TMEM217, TOR1B, AL050403.2, ABCA1, C1QTNF2, ADAMTS7P4, BAK1, ARMC1, IDI1, LAMTOR5, AC010913.1, FER, AC018653.1, LMAN2, TSR1, AC034102.6, ZNF791, FLJ33534, POLR1A, ENSG00000259080, ATG16L1, AC012150.1, LRRC14, ENSG00000259235, THAP5,
COQ3, VAMP8, MAGOH-DT, ARHGEF9, PRRT4, PKN3, PTAFR, ANAPC11, HHEX, RN7SL521P, LEMD3, ZNF790-AS1, ZNF133, DDX27, CDKN1C, C12orf76, ENSG00000178882, SORBS3, MTHFR, STXBP5-AS1, DCAF6, SOWAHB, ZNF606, BMS1P4, MRPL47,
RBM26-AS1, MIR7-3, ENSG00000236333, PLOD2, FAM222A, ADCY9, TRIM11, AP001453.1, LMAN1L, MYSM1, SH3RF3, LINC02280, TRIM13, ATP13A2, RBPJ, GLRX, ZNF248, AC105105.3, CYP27B1, TXNRD1-AS1, SEMA3F, ENSG00000249262, ENSG00000230658, ENSG00000205622, UTP11,
ENSG00000204422, DNAL1, RMP24, CREG2, RGP1, MRPL36, PGPEP1, FAM111A-DT, ENSG00000214796, C11orf98, BMPR1A, ATG4B, JAK2, SVBP, TRAPPC8, VTRNA1-3, MKS1, LINC-PINT, ENSG00000257896, CFAP43, PAK4, TOX-DT, ENSG00000279753, ZNF510, TTC39C-AS1,
LINC02352, CNKSR1, MEIS3, GFAP, KANK1-AS1, PRDM2, RAI1, PRNP, CAP1, SULT2B1, GATAD2A, UBE2F, ENSG00000105793, STAT6, HADH, ENSG00000261215, RPS2P17, KLHL26, USP7, EXOSC8P1, ENSG00000247844, TOMM6, UNC13B, AP001160.3, ENSG00000272273,
ENSG00000225511, BICD2, UGCG, TRIM40, C14orf119, DPY19L1, FOSL2-AS1, PRKCD, SLC16A7, UBE2W, NOSIP, SF3B6, PAM, ZNF555, RNF220, ADAM9, SYT7, RN7SKP13, ENSG00000243501, AK9, MRGPRF, HK2, DYNC1LI1, LOC101927608, ZNF383,
SLC43A2, MTPN, WDR31, PTP4A2, COQ4, ENSG00000282682, MRPL38, CTPS2, SOCS6, AL353771.1, ENAH, LINC01409, TMC1, RXFP4, SACS, ENSG00000275693, USP2-AS1, EXTL3-AS1, PYROXD2, LINC01818, UIMC1, ENSG00000276116, AP005137.2, CENPW, DCN,
ENSG00000267751, BICRA, CEMP1, LPIN2, CD276, ALG8, LINC02608, ZNF512B, RNF40, PPM1D, SF3B4, TNFAIP2, RPP14, EXOSC3, TMEM17, SLC10A3, NR4A1, FAM3A, BCRP8, GGCT, AC006058.3, AC015912.1, EIF4E, DICER1-AS1, BCS1L,
ENSG00000274760, POLDIP2, PDE2A-AS1, PTGES2, LNC-LBCS, PANK3, AC113146.1, PDAP1, CSTBP1, CNNM2, PIGA, HECW2-AS1, TLDC2, VIPR1, ZSWIM2, ENSG00000254554, SMC3, SPATA20, WDR7, SNX25, YIPF1, UBE2Z, GTF3C2-AS2, AC026202.2, SYDE1,
LOC105372988, ERN1, ODF2, UBTF, HSD17B4, TXNRD2, ACTA1, NPRL2, CRADD, PDS5B, KBTBD11, CTTNBP2NL, DMPK, ZBTB24, AHNAK, FGF14-AS2, ACVR2B-AS1, ENSG00000272410, AL133396.2, FBXO5, STK26, CAMTA1, HNRNPA0, JOSD2, USP47,
DPM2, HHAT, ENSG00000271049, LOC124904795, IP6K2, QARS1, LINC02733, ENSG00000255443, RNF207, ENSG00000231154, ENSG00000271220, UBP1, CPSF1, ZEB1, FZD1, DGAT2, LDLR, LOC124900322, M1AP, PUS1, RUNDC3A, RNF157, TMEM63B, EME2, METTL21A,
SULF2, ENSG00000139323, ARHGAP40, AC104534.1, CATSPER1, MCTP1, H1-4, LOC646012, ZNF460, LINC01483, KANSL1-AS1, KCNQ4, ATXN1, HSPA8, SGCD, BIRC3, CNN2, TOMM40, ENSG00000225979, GOT1-DT, NCBP2, C1orf174, EGFLAM-AS5, CYP4V2, CSNK1E,
FOXP4, CTNNA1, REV1, INPP5K, ATP6V0A2, AC125494.1, CHST14, ENSG00000261559, ENSG00000178636, ENSG00000280367, CAB39, APLP1, SNORD25, FNBP1, ENSG00000227725, CCDC22, GPC6, UBA6, EML1, BUB3, ORAI1, AC011461.1, BCL3, UBE2F-SCLY, ACOXL,
FMR1, EIF5B, ENSG00000224988, SOWAHD, ENSG00000214999, TSKU, SLC39A11, LDLRAD4, ETFRF1, LINC01128, HYCC1, ENSG00000229155, NGEF, ENSG00000204060, EPS15, ENSG00000258897, GEN1, AC017100.1, PLPP4, GLIS2, TMEM237, FGA, TKFC, RN7SL446P, C4orf36,
ENSG00000253390, BEX3, LRP10, ZMYND15, CHKB, ZNF568, SYNRG, YWHAZ, ARHGEF11, RBBP9, SQSTM1, RPP21, NRDC, ENSG00000261719, UBXN6, ARHGEF10L, C1orf21-DT, RNA5SP146, AC074032.1, KAT2B, ZBTB44-DT, NGF, ZNF780A, KHNYN, PSMD12,
BX323046.1, CLBA1, PRSS35, ENSG00000227175, SHPK, TAF11, SLC5A4-AS1, AC002470.1, ENSG00000255663, NAA50, BDNF-AS, AC005920.1, ORC1, HOXA13, ENSG00000237831, RPL36P12, CDPF1, YKT6, KLHL21, BUD31, MAP1A, PDPK1, CBR1, AKT1, TSEN15,
PLCD3, ATP6V0E2, PLP2, ENSG00000256372, TMEM215, ERAP1, NUP188, AOAH, CBX4, TRAPPC12, MRPL30, MAN1A2, ENSG00000258539, WDFY1, NOCT, E2F3, BMP2K, ENOSF1, CC2D1B, WARS2-AS1, SNX24, BBOX1, AC011601.1, WDR83OS, AL109976.1,
NFYA, ENSG00000260274, ENSG00000255864, SMG6, ENSG00000233723, ENSG00000253801, ERICH1, CDK5R1, AC103952.1, LOC105372480, C8orf88, ENSG00000250343, COMMD2, NEIL2, AC084082.1, ZNF581, KRCC1, TES, LINC01607, SYPL1, PDCD2L, ANO6, PON2, NIPA1, DTNA,
RP9, PRMT9, ENSG00000256950, ENSG00000254518, ENSG00000260572, PAWR, ENSG00000223478, ZNF233, TAF2, AP000936.1, ENSG00000279692, RAB3IP-DT, GRIK1, SIAE, HSPD1, SLC7A5P1, IDNK, ENSG00000275406, IKBKB, RLIG1, ABI2, PHKB, ENSG00000233975, PTPRZ1, BAALC,
HECA, PPP2R5C, AC023906.3, ZSCAN26, SEPTIN7P11, YRDC, HGFAC, CINP, ANTKMT, C2CD3, ITPKC, ANKRD13B, DYNLT1, PAQR4, RB1, LZTFL1, ENSG00000265799, PDK2, NUP35, HSD11B2, ENSG00000261420, FIRRE, VPS72, CDC42, PIH1D1,
TFAM, ATXN2, ACOT12, CA10, CYP27A1, ZNF443, DBNDD1, XPNPEP3, AC025283.2, SEC61A2, YIPF6, AC068724.1, ASIC3, SBDSP1, ZNF212, ENSG00000276087, SNHG12, WDR93, OXNAD1, SLC5A11, ZFAND2A-DT, ENPP3, AL354892.1, MYPOP, AC104123.1,
KRAS, SAMD13, AC018553.2, ENO1, PRMT5-DT, ZCCHC8, LOC124906892, ALKBH1, TTLL4, HSD17B1-AS1, SERINC4, NNT, NCALD, MON1A, RBAK, AL162412.1, AKAP1, ENSG00000215158, TEAD4, NDUFB3, MET, RAB4A-AS1, ENSG00000230021, ENSG00000258446, KDM4C,
CCDC51, ENSG00000251552, CSF3, HDAC10, ZNF273, TECTA, CYP2R1, HEG1, LINC01549, GPR146, NAV2, CNTLN, ENSG00000233073, ZKSCAN5, PRXL2A, VAV2, POLE3, GRK5, CARD19, TOR2A, AC245052.1, ENTPD5, ENSG00000236514, C19orf44, PHF20,
MRPS27, DDX60, AUP1, ENSG00000227543, ENSG00000234535, AC105450.1, ENSG00000236153, ARHGAP29, ENSG00000283352, MIS12, ZFY, DDX52, TMEM263-DT, TGFBR2, AC242426.2, DOCK4, SRSF1, METTL13, ZNF619, EPM2A-DT, NCOA6, ENSG00000226570, BRAP, BX284668.6, CP,
GOLGA8A, PUM1, NPEPPS, SEMA4B, ENSG00000256030, RFC1, ENSG00000236519, ANGPTL8, PLEKHF1, ENSG00000231703, KDM6B, KDM2A, CKLF, POM121, HSPB6, SLC9B1, CCNJ, AC022098.2, RBM27-POU4F3, SNX2, SUCO, YBX2, CYTH1, TCERG1L, RPS6KA3,
DSCC1, IER3, SAAL1, MIR5695, KLF16, FAM220A, ENSG00000263020, URGCP, SPIN3, ENSG00000232065, ACVR2A, GRB10, TTLL5, IQGAP2, EIF5, UTP3, COX7A2L, SF3B2, HAUS3, SLC16A3, NPDC1, RPL4P6, ABHD3, EFNA4, AL355075.4,
Z99774.1, SRM, UCKL1, TRNP1, CD320, SNORD13, AC106799.1, MT-ND5, ENSG00000232504, DACT1, LINC01513, TAMALIN, SEMA3G, BID, LRRC8E, SLC45A4, AP005120.1, PRKG1-AS1, ZFAND5, SCYL1, PTRHD1, HARS2, TNFSF10, WDR5B-DT, RHBDF2,
LIN54, ARAP1, LINC01234, ZNF670, SAXO4, PIK3R1, ZNF611, DHCR7, CARHSP1-DT, NRXN2, NSA2, LOC124907880, LOC102723305, LINC01276, LOC100507250, LOC105376713, INPP5E, CALM1, SPIN1, MDM4, GIN1, LOC101929270, RUFY3, ZC3H18, LINC01902,
AP004609.1, INTS11, LOC124903852, TRIL, ENSG00000214759, AC021491.1, HSPA5-DT, AL034428.1, RAB6B, ZDHHC23, RPS2P50, LOC730098, ENSG00000218175, LCOR, INHA, PFKFB2, RFPL2, MIR5588, ENY2, RRP7BP, SLC38A12, PCDHA7, CLIC3, CCDC149, ENSG00000256028,
CCDC9B, ENSG00000259060, IRAK2, SPINT1, RIMKLB, ISL2, ENSG00000224916, SUGT1, DNAI4, SUGT1P3, DDX11L2, TCOF1, ENSG00000224616, CLOCK, RAB25, IGHMBP2, BAG5, CHMP4A, HNRNPR, TPI1, UBE2Q2, BRD10, HNRNPD, DDX19A-DT, ETS1,
PHRF1, CMTM3, DUSP5, ENSG00000172974, TMEM11-DT, CHRNA1, PDZD8, AMPD1, ADGRG7, SNORD15A, KIAA2012, CNEP1R1, FAHD2A, LUC7L2, LOC101927609, AC008763.1, AL390866.1, TMEM245, BLVRB, SCARA3, LRP8, ENSG00000243280, ENSG00000203546, SNORD46, MIER3,
AKAP8L, RP9P, UBE2A, AC005759.1, AC013565.3, MRPS21, SYCE2, CUTALP, LINC00471, MMACHC, ZFAND3, ENSG00000258633, RHOU, TMEM106B, PEX39, WDCP, RPS6, AQR, BCL10, ENSG00000236617, MIR3939, AC239799.1, ANP32E, ENSG00000228144, ABLIM3,
TRPM4, KLHDC10, ARSB, RRP36, POU2AF3, RAB40B, SDHA, COX17, STAT4-AS1, ENSG00000273025, PTBP2, RAD51, ENSG00000268858, ELOC, MTMR12, PHLDA3, FZD9, ZNF548, GHRL, HELB, AL606468.1, ENSG00000255966, ODAD3, COL6A3, FBN3

Factor: ETV5 (ETS variant transcription factor 5)
